cellular response to interleukin-7
Rattus norvegicus, Gene Ontology annotations

Any process that results in a change in state or activity of a cell (in terms of movement, secretion, enzyme production, gene expression, etc.) as a result of an interleukin-7 stimulus.

Identifier: GO:0098761
Synonyms: cellular response to IL-7
Parent terms: is a cellular response to cytokine stimulus; is a response to interleukin-7
Child terms with annotated genes: interleukin-7-mediated signaling pathway (8)
Aspect: biological process
Evidence codes: IEA electronic annotation; ISO sequence orthology

Genes annotated directly (1):
- Jak1 (Janus kinase 1): acts upstream of or within, ISO | involved in, IEA

Genes annotated directly: acts upstream of or within, ISO (17):
Atic, Atp5f1b, Btk, Crkl, Eno1, Gipc1, Hdgf, Hmgb1, Hnrnph1, Hspd1, Lsp1, P4hb, Pdia3, Rad23b, Rgs19, Stip1, Ybx1

Further genes annotated to more specific terms (8):
Tslp Jak3 Stat1 Il7 Il2rg Stat4 Stat5a Il7r
